Gene list: abnormal muscle tone
Species: Mus musculus (genes given as human orthologs)
Database: Harmonizome dataset MPO Gene-Phenotype Associations
Link: http://www.informatics.jax.org/searches/Phat.cgi?id=MP:0004142
Set type: phenotype
Association: gene-phenotype associations from phenotyping studies of knockout mice
Measurement: association by various assays depending on phenotype

Genes (49):
- SOX2 (SRY-box transcription factor 2)
- CLCN1 (chloride voltage-gated channel 1)
- ZIC1 (Zic family zinc finger 1)
- CHAT (choline O-acetyltransferase)
- DSCAM (DS cell adhesion molecule)
- VAPB (VAMP associated protein B and C)
- TTPA (alpha tocopherol transfer protein)
- HIPK2 (homeodomain interacting protein kinase 2)
- PTS (6-pyruvoyltetrahydropterin synthase)
- SLC7A7 (solute carrier family 7 member 7)
- PLOD1 (procollagen-lysine,2-oxoglutarate 5-dioxygenase 1)
- PEX13 (peroxisomal biogenesis factor 13)
- ASPA (aspartoacylase)
- PCDH15 (protocadherin related 15)
- GATM (glycine amidinotransferase)
- BTD (biotinidase)
- SLC32A1 (solute carrier family 32 member 1)
- ERCC1 (ERCC excision repair 1, endonuclease non-catalytic subunit)
- TWIST2 (twist family bHLH transcription factor 2)
- SLC12A6 (solute carrier family 12 member 6)
- MYOZ1 (myozenin 1)
- ADRA1D (adrenoceptor alpha 1D)
- HTRA2 (HtrA serine peptidase 2)
- HCRT (hypocretin neuropeptide precursor)
- INPP4A (inositol polyphosphate-4-phosphatase type I A)
- SOD2 (superoxide dismutase 2)
- SCN8A (sodium voltage-gated channel alpha subunit 8)
- PEX7 (peroxisomal biogenesis factor 7)
- WNT1 (Wnt family member 1)
- SLC6A5 (solute carrier family 6 member 5)
- SLC18A3 (solute carrier family 18 member A3)
- NDUFS4 (NADH:ubiquinone oxidoreductase subunit S4)
- DMD (dystrophin)
- HTR2C (5-hydroxytryptamine receptor 2C)
- RUNX3 (RUNX family transcription factor 3)
- HCRTR2 (hypocretin receptor 2)
- ATP1A3 (ATPase Na+/K+ transporting subunit alpha 3)
- PPARGC1A (PPARG coactivator 1 alpha)
- KCNJ6 (potassium inwardly rectifying channel subfamily J member 6)
- ATCAY (ATCAY kinesin light chain interacting caytaxin)
- GLRA1 (glycine receptor alpha 1)
- DST (dystonin)
- PTGS1 (prostaglandin-endoperoxide synthase 1)
- CACNA1A (calcium voltage-gated channel subunit alpha1 A)
- NDN (necdin, MAGE family member)
- OLIG2 (oligodendrocyte transcription factor 2)
- TARDBP (TAR DNA binding protein)
- SLC6A9 (solute carrier family 6 member 9)
- GLRB (glycine receptor beta)
